Organism: Homo sapiens
Source: Gene Ontology annotations
Aspect: biological process
Evidence codes: IEA electronic annotation; ISS sequence or structural similarity

Genes annotated directly (2):
- BMP2 (bone morphogenetic protein 2): involved in, ISS; IEA
- GPC3 (glypican 3): involved in, ISS; IEA

GO term: mesenchymal cell proliferation involved in ureteric bud development
The multiplication or reproduction of cells, resulting in the expansion of a mesenchymal cell population of the ureteric bud, that contributes to ureteric bud development.
Identifier: GO:0072138
Parent terms: is a mesenchymal cell proliferation; is a cell proliferation involved in kidney development; part of ureteric bud development
